Organism: Homo sapiens
Source: DSigDB
Evidence: approved drug, ChEMBL activity

Targets (7):
- CYP1A2 (cytochrome P450 family 1 subfamily A member 2): AC50 316.23 nM
- CYP2C19 (cytochrome P450 family 2 subfamily C member 19)
- CYP2C9 (cytochrome P450 family 2 subfamily C member 9)
- CYP3A4 (cytochrome P450 family 3 subfamily A member 4)
- EHMT2 (euchromatic histone lysine methyltransferase 2): Potency 2511.9 nM
- NFE2L2 (NFE2 like bZIP transcription factor 2): Potency 61130.6 nM; Potency 66824.2 nM
- RORC (RAR related orphan receptor C): Potency 23710.1 nM

Compound: flutamide
